Organism: Homo sapiens
Source: Enrichr library PFOCR Pathways 2023
Set type: genes read from a pathway figure of a published paper
Resource: https://pfocr.wikipathways.org/

Genes (9):
- ALOX5 (arachidonate 5-lipoxygenase)
- CYSLTR1 (cysteinyl leukotriene receptor 1)
- DAO (D-amino acid oxidase)
- ITCH (itchy E3 ubiquitin protein ligase)
- LTC4S (leukotriene C4 synthase)
- NAT1 (N-acetyltransferase 1)
- NAT2 (N-acetyltransferase 2)
- TBXAS1 (thromboxane A synthase 1)
- XPNPEP2 (X-prolyl aminopeptidase 2)

Gene set: PMC5073094 F2
Study: PMC5073094
